PLA2G4B (Homo sapiens): relations recorded in MSigDB transcription factor motif sets

PLA2G4B has its expression controlled by FOXO4; LEF1; TBP; ZEB1.